Compound: PD-172938
Species: Homo sapiens
Database: Probes & Drugs

Targets (6):
- ADRA2A (adrenoceptor alpha 2A): biochemical pActivity 6.46
- DRD4 (dopamine receptor D4): biochemical pActivity 8.11; cellular pActivity 8.11
- HTR2A (5-hydroxytryptamine receptor 2A): biochemical pActivity 7.84
- ADORA2B (adenosine A2b receptor): biochemical pActivity 5.77
- HTR1A (5-hydroxytryptamine receptor 1A): biochemical pActivity 6.0
- DRD2 (dopamine receptor D2): cellular pActivity 5.23
